Organism: Homo sapiens
Source: GenCC gene-disease validity submissions

Genes (1):
- CRB2 (crumbs cell polarity complex component 2): definitive (autosomal recessive, ClinGen) PMID:17092952 PMID:23001562; strong (autosomal recessive, Labcorp Genetics (formerly Invitae)) PMID:2555779 PMID:22072575

Disease: focal segmental glomerulosclerosis 9
Identifier: MONDO:0014539
